# chromosome

Organism: Rattus norvegicus
Source: Gene Ontology annotations
Aspect: cellular component
Further genes annotated only to more specific terms: 882
Evidence codes: EXP inferred from experiment; IBA biological aspect of ancestor; IDA direct assay; IEA electronic annotation; ISO sequence orthology; ISS sequence or structural similarity; TAS traceable author statement

A structure composed of a very long molecule of DNA and associated proteins (e.g. histones) that carries hereditary information.

Genes annotated directly (40):
- Adnp (activity-dependent neuroprotector homeobox): located in, ISS; IEA
- Atr (ATR checkpoint kinase): is active in, IBA | located in, IEA; ISO
- Cdk11b (cyclin-dependent kinase 11B): is active in, ISS; ISO | located in, ISS; IEA
- Cdk11bl1 (cyclin-dependent kinase 11B like 1): is active in, ISO
- Cip2a (cellular inhibitor of PP2A): is active in, ISO
- Dmc1 (DNA meiotic recombinase 1): is active in, IEA; ISO | located in, IEA; ISO
- Elof1 (elongation factor 1): is active in, IEA; ISO
- Ezh2 (enhancer of zeste 2 polycomb repressive complex 2 subunit): is active in, IEA; ISO
- Fbl (fibrillarin rRNA 2'-O-methyltransferase): located in, IDA PMID:2752212
- Gins4 (GINS complex subunit 4): located in, ISS; IEA
- H4c1 (H4 clustered histone 1): located in, EXP PMID:1582415; IEA
- H4c14 (H4 clustered histone 14): located in, EXP PMID:1582415; IEA
- H4c8 (H4 clustered histone 8): located in, EXP PMID:1582415; IEA
- H4cl1 (histone H4C like 1): located in, EXP PMID:1582415; IEA
- Hist1h2ao (histone cluster 1, H2ao): located in, EXP PMID:1582415; IEA
- Hmgb1 (high mobility group box 1): located in, EXP PMID:12110890; EXP PMID:15808513; IEA; ISO
- Hmgn2 (high mobility group nucleosomal binding domain 2): located in, TAS PMID:8496248
- Hp1bp3 (heterochromatin protein 1, binding protein 3): is active in, IBA | located in, ISS; IEA; ISO
- Ints15 (integrator complex subunit 15): is active in, IEA; ISO
- Kat8 (lysine acetyltransferase 8): is active in, ISS; ISO | located in, ISS; IEA; ISO
- Ncaph (non-SMC condensin I complex, subunit H): is active in, IEA; ISO | located in, IEA
- Ncaph2 (non-SMC condensin II complex, subunit H2): is active in, ISO | located in, ISO
- Nsfl1c (NSFL1 cofactor): located in, EXP PMID:1495983; IEA
- Polr2a (RNA polymerase II subunit A): is active in, ISO | located in, IEA
- Rec8 (REC8 meiotic recombination protein): located in, EXP PMID:12615909; IEA; ISO
- Recql5 (RecQ like helicase 5): is active in, IBA | located in, IEA
- Rhno1 (RAD9-HUS1-RAD1 interacting nuclear orphan 1): is active in, IBA | located in, ISS; IEA
- Setd7 (SET domain containing 7, histone lysine methyltransferase): is active in, IBA | located in, IEA; ISO
- Smc3 (structural maintenance of chromosomes 3): located in, IEA; ISS; ISO
- Spo11 (SPO11 initiator of meiotic double strand breaks): is active in, IEA; ISO | located in, IEA; ISO
- Sycp1 (synaptonemal complex protein 1): located in, EXP PMID:1464329; IEA; ISO
- Sycp2 (synaptonemal complex protein 2): located in, EXP PMID:9592139; EXP PMID:9933407; IEA; ISO
- Sycp3 (synaptonemal complex protein 3): located in, EXP PMID:8289794; EXP PMID:9933407; IEA; ISO
- Tada2a (transcriptional adaptor 2A): located in, ISS; IEA
- Tnp2 (transition protein 2): located in, EXP PMID:14514679; IEA; ISO
- Top6bl (TOP6B like initiator of meiotic double strand breaks): is active in, IEA; ISO | located in, ISO
- Topbp1 (DNA topoisomerase II binding protein 1): is active in, ISO | located in, IEA; ISO
- Uchl3 (ubiquitin C-terminal hydrolase L3): is active in, ISS
- Uvssa (UV-stimulated scaffold protein A): is active in, IBA | located in, ISS; IEA; ISO
- Wrn (WRN RecQ like helicase): is active in, IBA | located in, ISO

Genes annotated directly: located in, IEA (140):
- AABR07035218.1
- Actr8 (actin related protein 8)
- Arx (aristaless related homeobox)
- Ash1l (ASH1 like histone lysine methyltransferase)
- Baz2a (bromodomain adjacent to zinc finger domain, 2A)
- Baz2b (bromodomain adjacent to zinc finger domain, 2B)
- Cdca5 (cell division cycle associated 5)
- Cdca5l1 (cell division cycle associated 5 like 1)
- Dmap1 (DNA methyltransferase 1-associated protein 1)
- Dtl (denticleless E3 ubiquitin protein ligase adapter)
- Eid3 (EP300 interacting inhibitor of differentiation 3)
- Eme1 (essential meiotic structure-specific endonuclease 1)
- Eme2 (essential meiotic structure-specific endonuclease subunit 2)
- ENSRNOG00000062927
- Ercc4l1 (excision repair cross-complementing rodent repair deficiency, complementation group 4-like 1)
- Fignl1 (fidgetin-like 1)
- Firrm (FIGNL1 interacting regulator of recombination and mitosis)
- Gins1 (GINS complex subunit 1)
- Gins2 (GINS complex subunit 2)
- Gins3 (GINS complex subunit 3)
- H1f6 (H1.6 linker histone, cluster member)
- H1f8 (H1.8 linker histone)
- H2al3 (H2A.L variant histone 3)
- H2az2 (H2A.Z variant histone 2)
- H2az2l1 (H2A.Z histone variant 2 like 1)
- H2az2l2 (H2A.Z histone variant 2 like 2)
- H2az2l3 (H2A.Z histone variant 2 like 3)
- H2bc12 (H2B clustered histone 12)
- H2bc12l1 (H2B clustered histone 12 like 1)
- H2bc14 (H2B clustered histone 14)
- H2bc18 (H2B clustered histone 18)
- H2bc21 (H2B clustered histone 21)
- H2bc27 (H2B clustered histone 27)
- H2bc3 (H2B clustered histone 3)
- H2bc4 (H2B clustered histone 4)
- H2bc6 (H2B clustered histone 6)
- H2bc8 (H2B clustered histone 8)
- H2bc9 (H2B clustered histone 9)
- H2bcl1 (H2B clustered histone like 1)
- H2bcl2 (H2B clustered histone like 2)
- H3c1 (H3 clustered histone 1)
- H3c10 (H3 clustered histone 10)
- H3c13 (H3 clustered histone 13)
- H3c15 (H3 clustered histone 15)
- H3f3al3 (H3.3 histone A like 3)
- H3f3bl2 (H3.3 histone B like 2)
- Hist1h2bg (histone cluster 1, H2bg)
- Hist1h2bo (histone cluster 1 H2B family member O)
- Hist1h2bq (histone cluster 1 H2B family member Q)
- Hist1h3b (histone cluster 1, H3b)
- Hist3h2ba (histone cluster 3, H2ba)
- Hmg20b (high mobility group 20 B)
- Hmga1 (high mobility group AT-hook 1)
- Hmgb1l1 (high mobility group box 1 like 1)
- Hmgb1l2 (high mobility group box 1 like 2)
- Hmgb1l3 (high mobility group box 1 like 3)
- Hmgb1l5 (high mobility group box 1 like 5)
- Hmgb3 (high mobility group box 3)
- Hmgb3l1 (high mobility group box 3 like 1)
- Hmgb4l1 (high-mobility group box 4 like 1)
- Hmgb4l2 (high-mobility group box 4 like 2)
- Hmgb4l4 (high-mobility group box 4 like 4)
- Hmgb4l5 (high-mobility group box 4 like 5)
- Hmgb4l6 (high-mobility group box 4 like 6)
- Hmgb4l7 (high-mobility group box 4 like 7)
- Hmgb4l8 (high-mobility group box 4 like 8)
- Hmgb4l9 (high-mobility group box 4 like 9)
- Incenp (inner centromere protein)
- Kat6b (lysine acetyltransferase 6B)
- Kiaa1755 (KIAA1755 ortholog)
- Kmt5al1 (lysine methyltransferase 5A like 1)
- LOC102546572 (zinc finger protein 709-like)
- LOC103690904 (high mobility group protein B4-like)
- LOC103694587 (high mobility group protein B4-like)
- LOC108349258 (high mobility group protein B4-like)
- LOC108350839 (high mobility group protein B1-like)
- LOC108352140 (high mobility group protein B4-like)
- LOC120093070 (PHD finger protein 11-like)
- LOC120093163 (PHD finger protein 11-like)
- LOC120097727 (uncharacterized LOC120097727)
- LOC120099255 (high mobility group protein B4-like)
- LOC120099272 (high mobility group protein B4-like)
- LOC120099313 (high mobility group protein B4-like)
- LOC134478941 (high mobility group protein B1-like)
- LOC134483981 (high mobility group protein B1-like)
- LOC134484169 (high mobility group protein B4-like)
- LOC134485624 (high mobility group protein B1-like)
- Ly6h (lymphocyte antigen 6 family member H)
- Mbd3l1 (methyl-CpG binding domain protein 3-like 1)
- Mbd4 (methyl-CpG binding domain 4 DNA glycosylase)
- Mcm2 (minichromosome maintenance complex component 2)
- Mcm3 (minichromosome maintenance complex component 3)
- Mcm4 (minichromosome maintenance complex component 4)
- Mcm7 (minichromosome maintenance complex component 7)
- Mis18a (MIS18 kinetochore protein A)
- Mpo (myeloperoxidase)
- Nap1l6 (nucleosome assembly protein 1 like 6)
- Ncapd2 (non-SMC condensin I complex, subunit D2)
- Ncapg (non-SMC condensin I complex, subunit G)
- Neil1 (nei-like DNA glycosylase 1)
- Neil3 (nei-like DNA glycosylase 3)
- Nsd1 (nuclear receptor binding SET domain protein 1)
- Nsd3 (nuclear receptor binding SET domain protein 3)
- Nsmce4a (NSE4A component of SMC5/6 complex)
- Parp4 (poly (ADP-ribose) polymerase family, member 4)
- Pax4 (paired box 4)
- Pbrm1 (polybromo 1)
- Pogz (pogo transposable element derived with ZNF domain)
- Polr3a (RNA polymerase III subunit A)
- Prm1 (protamine 1)
- Prm3 (protamine 3)
- Pum3l1 (pumilio RNA-binding family member 3 like 1)
- Rad18 (RAD18 E3 ubiquitin protein ligase)
- Rbbp6 (RB binding protein 6, ubiquitin ligase)
- Rbm19 (RNA binding motif protein 19)
- Rfc3 (replication factor C subunit 3)
- Rnf138l1 (ring finger protein 138 like 1)
- Rnf8 (ring finger protein 8)
- Rsl1 (regulator of sex limited protein 1)
- Setdb2 (SET domain bifurcated histone lysine methyltransferase 2)
- Shprh (SNF2 histone linker PHD RING helicase)
- Sin3a (SIN3 transcription regulator family member A)
- Slf1 (SMC5/6 complex localization factor 1)
- Smc1a (structural maintenance of chromosomes 1A)
- Smc2 (structural maintenance of chromosomes 2)
- Smc4 (structural maintenance of chromosomes 4)
- Stag1 (STAG1 cohesin complex component)
- Stag2 (STAG2 cohesin complex component)
- Stag3 (STAG3 cohesin complex component)
- Supt16h (SPT16 homolog, facilitates chromatin remodeling subunit)
- Sycp2l (synaptonemal complex protein 2-like)
- Tmpo (thymopoietin)
- Top1 (DNA topoisomerase I)
- Top1mt (DNA topoisomerase I mitochondrial)
- Top3a (DNA topoisomerase III alpha)
- Zbtb46 (zinc finger and BTB domain containing 46)
- Zbtb48 (zinc finger and BTB domain containing 48)
- Zfp445 (zinc finger protein 445)
- Zfp950l6 (zinc finger protein 950 like 6)
- Zfr (zinc finger RNA binding protein)

Genes annotated directly: located in, IEA; ISO (167):
Adprs, Aplf, Asb7, Bod1l1, Bop1, Brca2, Cbx6, Cbx8, Cdca2, Cenpe, Cenph, Cgas, Chd1l, Cramp1, Ctps1, Ddb2, Ddx21, Ddx27, Ehmt1, Ehmt2, Ercc4, Ercc5, Ercc8, Fbh1, Fkbp6,
Gnl3, Grwd1, H1f1, H1f10, H1f2, H2ab2, H2ac1, H2ac10, H2ac12, H2ac18, H2ac20, H2ac21, H2ac23, H2ac25, H2ac4, H2aj, H2ax, H2az1, H3f3a, H3f3b, H3f3l1, H4f3, Haspin, Helb, Hells,
Helq, Hils1, Hist1h2ac, Hist1h2af, Hist1h2ah, Hist1h2ai, hist1h2ail2, Hist1h2al1, Hist1h2an, Hist2h2aa2, Hmgb2, Hmgb2l1, Hmgb2l2, Hmgb4, Hnrnpu, Hormad2, Hpf1, Hsf2bp, Hsf5, Htatsf1, Ino80, Ints7, Ints8, Jade1, Kdm1b,
Kdm2b, Kmt2e, Kmt5a, Kmt5b, Kmt5c, Llph, LOC100910554, Macroh2a2, Mad2l1, Mbd1, Mbd2, Mbd3, Mbd5, Mbd6, Mcm3ap, Mcm5, Mcrs1, Mei4, Mms22l, Msh4, Msh6, Mycl, Myt1l, Nap1l2, Nelfe,
Nifk, Noc2l, Nol6, Nsd2, Parp2, Parp3, Pes1, Phf14, Polq, Prpf4b, Pwp1, Rad1, Rad17, Rad21, Rad21l1, Rad51, Rad54l2, Rcc1, Rnf138, Samhd1, Sephs1, Setd1a, Setd1b, Setd2, Setd5,
Setdb1, Shoc1, Smc1b, Smchd1, Spocd1, Srbd1, Srpk1, Srpk2, Syce3, Tasor, Tasor2, Tet1, Tet2, Tet3, Tnrc18, Traip, Trim37, Ubap2, Ubap2l, Ubqln4, Ubr2, Uhrf2, Usp37, Utp4, Wapl,
Wdr82, Xpc, Xrcc4, Xrcc5, Xrcc6, Zbtb38, Zbtb4, Zc3h4, Zeb2, Zfp410, Zfp512, Zfp512b, Zfp618, Zmynd11, Zmynd8, Znf768, Zranb3

Genes annotated directly: located in, ISS; IEA; ISO (109):
Arglu1, Armc5, Aunip, Aurkb, Banf1, Bap1, Birc5, Brca1, Brd2, Carm1, Cbx7, Ccdc86, Cdca7, Cdyl, Cfdp1, Chd5, Chek1, Ctcf, Cyren, Dnmt1, Dnmt3a, Dynll1, Esrrb, Faap20, Fbxo11,
Fbxw7, Fh, Fmr1, Fsaf1, Glyr1, Gon4l, Gtf2b, H1f0, H1f4, H1f5, H1f7, H2bc1, Hdac3, Hdac8, Hmces, Hormad1, Hrob, Ik, Il33, Kat5, Kat7, Kdm1a, Kdm8, Khdc3, Loxl2,
Lrif1, Macroh2a1, Mcm6, Mcm8, Mcm9, Mdc1, Meiob, Mlh1, Mphosph8, Mre11, Msh2, Myc, Nap1l1, Nap1l4, Nbn, Nfat5, Nhej1, Nono, Nr3c1, Nr5a2, Nucks1, Orc3, Pak1, Parp1, Polr1a,
Polr1b, Ppp1r10, Ppp2ca, Prdm9, Prm2, Pum3, Rad50, Radx, Rbbp8, Rnf2, Rtf2, Setmar, Sirt2, Sirt7, Smarcad1, Sprtn, Ssrp1, Syce1, Terf2ip, Tgm2, Timeless, Tle3, Tnp1, Tonsl, Tox4,
Ufl1, Uhrf1, Usp11, Usp7, Wrap53, Xrcc1, Zfp143, Zfp523, Zfp830

Genes annotated directly: located in, ISO (125):
- Smc6 (structural maintenance of chromosomes 6)
- Utp6 (UTP6 small subunit processome component)
- Prc1 (protein regulator of cytokinesis 1)
- Pramex1 (PRAME like, X-linked 1)
- Clock (clock circadian regulator)
- Rnf212b (ring finger protein 212B)
- Brme1 (break repair meiotic recombinase recruitment factor 1)
- Surf6 (surfeit 6)
- Esco1 (establishment of sister chromatid cohesion N-acetyltransferase 1)
- Rnf169 (ring finger protein 169)
- Cbx5 (chromobox 5)
- Six6os1 (Six6 opposite strand transcript 1)
- Rrp1 (ribosomal RNA processing 1)
- Aff4 (ALF transcription elongation factor 4)
- Smarca1 (SNF2 related chromatin remodeling ATPase 1)
- Cdk2ap1 (cyclin-dependent kinase 2 associated protein 1)
- Setx (senataxin)
- Zcwpw1 (zinc finger CW-type and PWWP domain containing 1)
- Kdm2a (lysine demethylase 2A)
- Suv39h2 (SUV39H2 histone lysine methyltransferase)
- Iho1 (interactor of HORMAD1 1)
- Fbxo28 (F-box protein 28)
- Smc5 (structural maintenance of chromosomes 5)
- Rpf2 (ribosome production factor 2 homolog)
- Ncoa4 (nuclear receptor coactivator 4)
- Mau2 (MAU2 sister chromatid cohesion factor)
- Sirt6 (sirtuin 6)
- Ccdc137 (coiled-coil domain containing 137)
- Aurkc (aurora kinase C)
- Hltf (helicase-like transcription factor)
- Fam47e (family with sequence similarity 47, member E)
- Stk38 (serine/threonine kinase 38)
- Dnttip1 (deoxynucleotidyltransferase, terminal, interacting protein 1)
- Rcc2 (regulator of chromosome condensation 2)
- Prdm16 (PR/SET domain 16)
- Ppp2r1a (protein phosphatase 2 scaffold subunit A alpha)
- Primpol (primase and DNA directed polymerase)
- Npat (nuclear protein, co-activator of histone transcription)
- Paxx (PAXX, non-homologous end joining factor)
- Fam111a (FAM111 trypsin like peptidase A)
- Rif1 (replication timing regulatory factor 1)
- Rccd1 (RCC1 domain containing 1)
- Prr19 (proline rich 19)
- Spata22 (spermatogenesis associated 22)
- Bysl (bystin-like)
- Tex11 (testis expressed 11)
- Pphln1 (periphilin 1)
- Numa1 (nuclear mitotic apparatus protein 1)
- Ahdc1 (AT hook, DNA binding motif, containing 1)
- Epop (elongin BC and polycomb repressive complex 2 associated protein)
- Tex12 (testis expressed 12)
- Wdr4 (WDR4 tRNA N7-guanosine methyltransferase non-catalytic subunit)
- Shld3 (shieldin complex subunit 3)
- Coq7 (coenzyme Q7, hydroxylase)
- Ddi2 (DDI proteasomal shuttling factor 2)
- Mllt3 (MLLT3, super elongation complex subunit)
- Brd3 (bromodomain containing 3)
- Qser1 (glutamine and serine rich 1)
- Kat2a (lysine acetyltransferase 2A)
- Mnat1 (MNAT1 component of CDK activating kinase)
- Kif4a (kinesin family member 4A)
- Bms1 (BMS1 ribosome biogenesis factor)
- Gatad2a (GATA zinc finger domain containing 2A)
- Peli1 (pellino E3 ubiquitin protein ligase 1)
- Esco2 (establishment of sister chromatid cohesion N-acetyltransferase 2)
- Obi1 (ORC ubiquitin ligase 1)
- Gatad2b (GATA zinc finger domain containing 2B)
- Mbtd1 (mbt domain containing 1)
- Prr14 (proline rich 14)
- Ercc6l (ERCC excision repair 6 like, spindle assembly checkpoint helicase)
- Tp53tg5 (TP53 target 5)
- Syce2 (synaptonemal complex central element protein 2)
- Msl2 (MSL complex subunit 2)
- Asf1a (anti-silencing function 1A histone chaperone)
- C14h1orf146 (similar to human chromosome 1 open reading frame 146)
- Qrich1 (glutamine-rich 1)
- Nipbl (NIPBL, cohesin loading factor)
- Redic1 (regulator of DNA class I crossover intermediates 1)
- Ercc6 (ERCC excision repair 6, chromatin remodeling factor)
- Shld2 (shieldin complex subunit 2)
- Morc3 (MORC family CW-type zinc finger 3)
- Bcl11a (BCL11 transcription factor A)
- Zfp277 (zinc finger protein 277)
- Pnkp (polynucleotide kinase 3'-phosphatase)
- Ints6 (integrator complex subunit 6)
- Ankrd31 (ankyrin repeat domain 31)
- Rad51ap1 (RAD51 associated protein 1)
- Ddx11 (DEAD/H-box helicase 11)
- Poll (DNA polymerase lambda)
- Slfn9 (schlafen family member 9)
- Ddx18 (DEAD-box helicase 18)
- Rrp1b (ribosomal RNA processing 1B)
- Tp53bp1 (tumor protein p53 binding protein 1)
- Shld1 (shieldin complex subunit 1)
- Rec114 (REC114 meiotic recombination protein)
- Ebna1bp2 (EBNA1 binding protein 2)
- Brd4 (bromodomain containing 4)
- Irf2 (interferon regulatory factor 2)
- Spindoc (spindlin interactor and repressor of chromatin binding)
- Ep300 (EP300 lysine acetyltransferase)
- Morc2 (MORC family CW-type zinc finger 2)
- Cenpb (centromere protein B)
- Mphosph10 (M-phase phosphoprotein 10)
- Selenoo (selenoprotein O)
- Ing5 (inhibitor of growth family, member 5)
- Brd1 (bromodomain containing 1)
- Orc5 (origin recognition complex, subunit 5)
- Brix1 (biogenesis of ribosomes BRX1)
- Paxip1 (PAX interacting protein 1)
- Rsph1 (radial spoke head component 1)
- Tex264 (testis expressed 264, ER-phagy receptor)
- Exd2 (exonuclease 3'-5' domain containing 2)
- Ddx23 (DEAD-box helicase 23)
- Mki67 (marker of proliferation Ki-67)
- Brd7 (bromodomain containing 7)
- Samd1 (sterile alpha motif domain containing 1)
- Prmt5 (protein arginine methyltransferase 5)
- Suv39h1 (SUV39H1 histone lysine methyltransferase)
- Nucleolin (nucleolin multifunctional protein)
- Ppp1r7 (protein phosphatase 1, regulatory subunit 7)
- Smarca5 (SNF2 related chromatin remodeling ATPase 5)
- Oard1 (O-acyl-ADP-ribose deacylase 1)
- Cbx2 (chromobox 2)
- Brpf1 (bromodomain and PHD finger containing, 1)
- Dyrk1b (dual specificity tyrosine phosphorylation regulated kinase 1B)

Genes annotated directly: is active in, IBA (5):
- Recql (RecQ like helicase)
- Blm (BLM RecQ like helicase)
- Trip13 (thyroid hormone receptor interactor 13)
- Top2a (DNA topoisomerase II alpha)
- Top2b (DNA topoisomerase II beta)

Shown not to apply (1):
- Top2b : located in, ISO

Identifier: GO:0005694
Parent terms: is a intracellular membraneless organelle
Child terms with annotated genes: nuclear chromosome (253); mitochondrial chromosome (2); chromatin (836); condensed chromosome (287); condensin complex (8); sex chromosome (59); origin recognition complex (8); replication fork (99); polytene chromosome (2); cohesin complex (11); autosome (3); Rad17 RFC-like complex (5); Ctf18 RFC-like complex (7); Elg1 RFC-like complex (3); RecQ family helicase-topoisomerase III complex (4); site of DNA damage (162); chromosomal region (374)
